Organism: Homo sapiens
Source: DGIdb

Targets (17):
- ATAD5 (ATPase family AAA domain containing 5): DTC
- BRAF (B-Raf proto-oncogene, serine/threonine kinase): JAX-CKB
- CFTR (CF transmembrane conductance regulator): DTC
- FBXW7 (F-box and WD repeat domain containing 7): JAX-CKB
- HDAC1 (histone deacetylase 1): inhibitor; ChEMBL, DTC, GuideToPharmacology, TALC, TTD, TdgClinicalTrial
- HDAC10 (histone deacetylase 10): inhibitor; ChEMBL, DTC
- HDAC11 (histone deacetylase 11): inhibitor; ChEMBL, DTC
- HDAC2 (histone deacetylase 2): inhibitor; ChEMBL, DTC, GuideToPharmacology, TALC
- HDAC3 (histone deacetylase 3): inhibitor; ChEMBL, DTC, GuideToPharmacology, TALC, TdgClinicalTrial
- HDAC4 (histone deacetylase 4): inhibitor; ChEMBL, DTC
- HDAC5 (histone deacetylase 5): inhibitor; ChEMBL, DTC
- HDAC6 (histone deacetylase 6): inhibitor; ChEMBL, DTC
- HDAC7 (histone deacetylase 7): inhibitor; ChEMBL, DTC
- HDAC8 (histone deacetylase 8): inhibitor; ChEMBL, DTC, TALC
- HDAC9 (histone deacetylase 9): inhibitor; ChEMBL, DTC, GuideToPharmacology, TTD
- RB1 (RB transcriptional corepressor 1): JAX-CKB
- YES1 (YES proto-oncogene 1, Src family tyrosine kinase): DTC

Compound: ENTINOSTAT
